abnormal trochlear nerve morphology
Mus musculus (genes given as human orthologs), Harmonizome dataset MPO Gene-Phenotype Associations

any structural anomaly of the fourth cranial nerve, which normally carries the motor innervation of the superior oblique muscles of the eye (Mammalian Phenotype Ontology, MP_0001063)

Link: http://www.informatics.jax.org/searches/Phat.cgi?id=MP:0001063
Set type: phenotype
Association: gene-phenotype associations from phenotyping studies of knockout mice
Measurement: association by various assays depending on phenotype

Genes (8):
- EN1 (engrailed homeobox 1)
- NRP2 (neuropilin 2)
- OTX2 (orthodenticle homeobox 2)
- SEMA3F (semaphorin 3F)
- TUBB3 (tubulin beta 3 class III)
- NR6A1 (nuclear receptor subfamily 6 group A member 1)
- UNC5C (unc-5 netrin receptor C)
- PHOX2A (paired like homeobox 2A)
